Curated Gene Ontology annotations of one organism
Evidence codes: IDA direct assay

carbohydrate binding (molecular function, GO:0030246)
- P58908 (Lectin alpha chain): enables, IDA PMID:10082964

aleurone grain (cellular component, GO:0033095)
- P58908: located in, IDA PMID:18682294

plant-type vacuole (cellular component, GO:0000325)
- P58908: located in, IDA PMID:18682294

positive regulation of histamine secretion by mast cell (biological process, GO:1903595)
- P58908: involved in, IDA PMID:9575151

Organism: Macropsychanthus bicolor
